Organism: Homo sapiens
Source: TransmiR v3, ChIP-seq

Level 1: binding at a predicted promoter (16):
hsa-mir-6724-1, hsa-mir-3648-1, hsa-mir-5188, hsa-mir-4491, hsa-mir-6872, hsa-mir-4651, hsa-mir-3193, hsa-mir-4451, hsa-mir-10401, hsa-mir-6724-2, hsa-mir-12136, hsa-mir-6724-4, hsa-mir-4436b-1, hsa-mir-612, hsa-mir-6724-3, hsa-mir-10396b

Level 2: binding at a promoter supported by high-throughput data (1):
hsa-mir-937

Transcription factor: HMGA2 (high mobility group AT-hook 2)
